Organism: Homo sapiens
Source: GenCC gene-disease validity submissions

Genes (1):
- CAPRIN1 (cell cycle associated protein 1): definitive (autosomal dominant, Ambry Genetics); moderate (autosomal dominant, G2P) PMID:23849776 PMID:35979925; moderate (autosomal dominant, ClinGen) PMID:22737234 PMID:26865403

Disease: neurodevelopmental disorder with language impairment, autism, and attention deficit-hyperactivity disorder
Identifier: MONDO:0968945
